SMTN (Homo sapiens): relations recorded in MSigDB transcription factor motif sets

SMTN has its expression controlled by JUN; NR2F2; PBX1; PPARA; SMAD3; SP1; SP3; SREBF1; TAL1; TCF3; ZEB1.